Organism: Mus musculus
Source: miEAA, GO Annotations indirect mature

microRNAs (4):
mmu-miR-1955-3p mmu-miR-1a-3p mmu-miR-3113-5p mmu-miR-375-3p

microRNA set: ribosomal small subunit assembly (GO:0000028)
